Organism: Rattus norvegicus
Source: TISSUES (Jensen lab), experiments channel; confidence from 1 to 5 (part 2 of 5)
Aspect: BrendaTissueOBO

Genes annotated directly: confidence 0, BodyMap; MIT, continued:
D3ZG05_RAT, D3ZKG6_RAT, D3ZLH9_RAT, D3ZPN7_RAT, D3ZS61_RAT, D3ZS78_RAT, D3ZSH6_RAT, D3ZU04_RAT, D3ZUD1_RAT, D3ZUD7_RAT, D3ZUF0_RAT, D3ZXG4_RAT, D3ZXI2_RAT, D4A412_RAT, D4A4D6_RAT, D4A7B4_RAT, D4A861_RAT, D4A8N3_RAT, D4AAQ0_RAT, D4AB39_RAT, D4ADN7_RAT, D4AE42_RAT, Dach1, Dact1, Dagla,
Dbf4, Dbil5, Ddias, Ddx25, Depdc1b, Depdc7, Dglucy, Dhtkd1, Dkk3, Dll4, Dmxl2, Dnai4, Dnajb3, Dnajc28, Dnase1l2, Dnase2b, Dnm3, Dnmt3b, Dntt, Dok6, Dorip1, Dpep3, Dpysl4, Drc3, Drc8,
Drp2, Dsc2, Dsp, Dus4l, Dusp14, Dusp23, Dusp4, Dux4, Dync2i1, Dynlt2, Dzank1, Dzip1, Dzip1l, E2f7, Echdc2, Edar, Edn1, Ednra, Eef1akmt3, Efhc1, Efna4, Efr3b, Efs, Egln3, Ehf,
Elovl7, Eme1, Enkd1, Enkur, Epb41l4a, Epcam, Epcip, Epha1, Epha7, Ephb3, Ephb6, Epm2a, Eps8l2, Epx, Eqtn, Erbb2, Erfe, Espl1, Esr1, Etnk2, Etv1, Eva1c, Evc, Evc2, Exoc3l2,
Extl1, Eya2, F1LQ15_RAT, F1LTG5_RAT, F1LWH4_RAT, F1LWX2_RAT, F1LXL1_RAT, F1LXM2_RAT, F1LYJ1_RAT, F1LZC5_RAT, F1M0K6_RAT, F1M0T2_RAT, F1M195_RAT, F1M1M2_RAT, F1M2Q3_RAT, F1M3H2_RAT, F1M4C7_RAT, F1M6L8_RAT, F1M796_RAT, F1M7F2_RAT, F1M7H3_RAT, F2rl1, F7, F7ETL6_RAT, Fads6,
Fam13a, Fam13c, Fam178b, Fam180a, Fam184a, Fam194c, Fam222a, Fam227b, Fam228b, Fam72a, Fan1, Fanca, Far2, Farp1, Fbln2, Fbxl15, Fbxl17l1, Fbxo10, Fbxo15, Fbxo24, Fbxo39, Fbxo44, Fbxo47, Fbxo48, Fbxw9,
Fcamr, Fcgbp, Fcrl2, Ffar4, Fgf11, Fgf12, Fgf18, Fgf2, Fgfrl1, Fign, Fignl1, Filip1, Flrt3, Fmo3, Fmo4, Fmo5, Fndc1, Fndc5, Folr1, Foxi2, Foxred2, Frem1, Frem2, Frk, Frmd3,
Frrs1l, Frs3, Fsbp, Fscn3, Fstl3, Fut7, Fxyd3, Fzd3, Fzd4, Fzd6, Fzd7, Fzd9, Gabrr2, Gal3st2, Gal3st4, Galnt16, Galnt5, Garin5a, Gas1, Gdf1, Gdf11, Gdpd5, Gem, Gfpt2, Gfra1,
Ggt7, Gjb2, Gjc1, Gli3, Glis1, Glis3, Glod5, Glyctk, Gna14, Gnb3, Gp6, Gpat3, Gpc1, Gpc6, Gper1, Gpr15, Gpr150, Gpr153, Gpr162, Gpr35, Gpr37, Gpr82, Gprc5b, Greb1l, Grik5,
Gsdme, Gspt2, Gstcd, Gstp3, Gzmb, Haao, Hacd1, Haghl, Hapln2, Havcr2, Hbegf, Hdac11, Hdc, Hdhd3, Heatr4, Hes2, Hey2, Hhat, Hipk4, Homez, Hook2, Hormad2, Hoxb2, Hoxb3, Hoxb4,
Hoxb6, Hoxb7, Hoxc6, Hoxd8, Hpn, Hpx, Hr, Hrct1, Hrh2, Hrob, Hs3st3a1, Hsd11b2, Hsd17b1, Hsd17b7, Hsf4, Hspa12a, Hspa2, Hspa4l, Hspb2, Hspb8, Hykk, Ica1l, Icam4, Icam5, Ifitm6,
Ifng, Ifnlr1, Ift22, Ift56, Igdcc4, Igflr1, Igsf9, Il12a, Il12rb1, Il15ra, Il17rc, Il1r2, Il23a, Il27, Il36b, Il5ra, Ildr1, Inka2, Intu, Iqce, Iqcf5, Iqgap3, Irak1bp1, Irs3, Itgb4,
Itih1, Itih3, Kank4, Kazn, Kcne2, Kcne3, Kcne4, Kcnj5, Kcnk5, Kcnk7, Kcnn3, Kcnq1, Kcnq5, Kcns3, Kcnv1, Kctd11, Kctd21, Kiaa0825, Kiaa1107, Kiaa1549, Kif14, Kif17, Kif1a, Kif24, Kif26a,
Kif5a, Kif5c, Kif7, Klf15, Klhdc8b, Klhdc9, Klhl23, Klhl29, Klhl4, Klrg1, Klrg2, Kpna2l1, Krt18, Krt7, Krtcap3, Kyat3, L2hgdh, L3hypdh, Lama3, Lama4, Lamb3, Lamc2, Large1, Large2, Larp6,
Lbp, Lca5, Lcn12, Lcn8, Lekr1, Lgals2, Lgi1, Lgi4, Lin9, Linc00176, Lins1, Lipg, Liph, Lipt1, Lipt2, Lmln, LOC100909879, LOC102547954, LOC102555635, LOC103691261, LOC103691310, LOC108349745, LOC297756, LOC362863, LOC680907,
LOC685157-2, LOC690826, Loxl4, Lrfn1, Lrfn3, Lrig3, Lrp12, Lrr1, Lrrc24, Lrrc32, Lrrc4c, Lrrc51, Lrrc61, Lrrc71, Lrriq3, Lrrn4, Lrrn4cl, Ltc4s, Ltk, Ly6cl1, Ly6d, Ly6g6f, Lyc2, Lypd1, Lyrm7,
Lyve1, Lzts1, Lzts3, M0R4I3_RAT, M0R5T8_RAT, M0R5Z8_RAT, M0R665_RAT, M0R7P6_RAT, M0R7S3_RAT, M0R838_RAT, M0R8N3_RAT, M0R8S7_RAT, M0RA85_RAT, M0RCS3_RAT, Macroh2a2, Magee1, Mamdc4, Mamstr, Maob, Map10, Map3k10, Map3k13, Map3k6, Map3k7, Map3k7cl,
Map7, Map9, Mapk13, Mb21d2, Mcf2l, Mcm10, Mcm8, Mcpt10, Mcpt1l4, Mctp1, Mecom, Melk, Metrn, Mettl24, Mettl8, Mex3b, Mex3d, Mfap2, Mfap3l, Mfrp, Mgam, Mgarp, Mgat3, Mgat4e, Mia,
Mindy4, Mkrn3, Mmab, Mmd2, Mmp15, Mmp16, Mmp17, Mmp9, Mn1, Mok, Morn1, Morn2, Morn4, Mpig6b, Mpp7, Mpped2, Mpz, Mpzl3, Mrap, Mrap2, Mrgprf, Mrgprx2, Mroh2a, Mroh8, Ms4a12,
Msantd1, Msantd3, Mtf1, Mthfd2l, Mtmr11, Mtus2, Muc1, Muc20, Musk, Mybl1, Mybpc2, Mycbpap, Myh1, Myl3, Myo5b, Myom2, Myoz1, Mypop, Mzf1, Nags, Nat14, Nat8f3, Nav2, Ndnf, Nectin3,
Nek10, Nek3, Neurl1b, Nfil3, Nhlrc1, Ninl, Nkain1, Nlgn3, Nlrp10, Nova1, Nox1, Noxa1, Npas2, Nphp3, Nphs1, Nptxr, Npy1r, Nr6a1, Nrip2, Nrip3, Nrn1, Nsg2, Nt5m, Ntm, Ntng1,
Nudt15, Nudt17, Nuggc, Numbl, Nxph3, Nynrin, Obsl1, Ocm, Ogdhl, Olfm2, Olfml3, Or13a27b, Or6s1, Osbp2, Oscp1, Osm, P2rx7, P2ry4, P3h4, P4htm, Pacrgl, Pacsin3, Pak6, Papln, Pappa,
Paqr4, Paqr5, Pard3, Parp16, Parpbp, Pask, Pax1, Pbld1, Pcbd1, Pcdh19, Pcdhb14, Pcdhb16, Pcdhb19, Pcdhb20, Pcdhb21, Pcdhga1, Pcdhga10, Pcdhga11, Pcdhga3, Pcdhga4, Pcdhga5, Pcdhga6, Pcdhga9, Pcdhgb1, Pcdhgb4,
Pcdhgb6, Pcdhgb7, Pcdhgb8, Pcp4l1, Pcyt1b, Pde10a, Pde4c, Pdgfd, Pdha1l1, Pdk4, Peg12, Peg3, Peli2, Perp, Pex11g, Pgap4, Pgcka1, Pglyrp2, Phactr1, Pheta1, Pheta2, Phf21b, Phyhipl, Pi15, Pianp,
Pid1, Piezo2, Pif1, Pih1d2, Pilra, Pitpnm3, Pkd2l2, Pknox2, Pla2g2f, Pla2r1, Plac9, Plag1, Plat, Plcd3, Plce1, Plcxd2, Plek2, Plekha4, Plekhg6, Plekhh1, Plekhs1, Plpp7, Plppr4, Pls1, Plxdc1,
Plxna2, Plxnb1, Pm20d1, Pmel, Pnma2, Pnmt, Podnl1, Podxl2, Pofut3, Polq, Pomgnt2, Pon3, Porcn, Pou2af3, Ppara, Ppargc1b, Ppfia4, Ppidl1, Ppil6, Ppl, Ppp1r2l1, Ppp1r36, Ppp1r3e, Prag1, Pramef8,
Prdm5, Prelid3a, Prg3, Prg4, Prkd1, Prodh1, Prok2, Prom1, Proser2, Prr11, Prr15, Prr22, Prrg2, Prss29-ps1, Prx, Prxl2c, Psd, Ptgdr2, Ptges, Ptges3l, Ptgr1, Ptpdc1, Ptpn13, Ptpn14, Ptprt,
Ptpru, Pvr, Pxt1, Pycr1, Q7TPK5_RAT, Rab33a, Rab40b, Rab6b, Rabl2, Rac3, Rad54b, Rad54l2, Rapgef4, Rarb, Rasd1, Rasgef1c, Rasl10a, Rassf7, Rbm12b, Rcan2, Rccd1, rCG_33321, rCG_34378, rCG_63365, Rec8,
Recql4, Reep2, Rem1, Rerg, Rftn2, RGD1560775, Rgl3, Rgs16, Rgs7bp, Rhbdl1, Rhbdl2, Rhbdl3, Rhbg, Rhobtb3, Rhod, Rhpn1, Rhpn2, Ribc1, Rimkla, Ripor3, Rlim, Rmdn2, Rmi2, Rn50_13_0801.2, Rn50_13_0839.5,
Rn50_1_2682.1, Rn50_5_0825.2, Rn50_X_0635.2, Rn50_X_0635.3, Rn50_X_0691.2, Rn50_X_0744.3, Rnd2, Rnf207, Rnf24, Rnf43, Rpl10l, Rpl7-ps3, Rps12l4, Rps19l1, Rps27l3, Rps6kl1, Rsph3, Rsph9, Rspo1, RT1-DMb, RT1-M4, Rtkn2, Rtn2, Rtn4rl1, Rufy4,
Rundc3a, Ryr1, Ryr3, S100a5, Sack1d, Sack1h, Sall2, Samd10, Samd11, Samd13, Samd15, Samd3, Sass6, Sat2, Sbsn, Scart1, Scel, Scgb1a1, Scn2b, Scn4b, Scrn1, Sct, Scube1, Scube3, Sdk2,
Sdsl, Sec14l3, Sec16b, Sema3b, Sema4g, Serhl2, Serpinb10, Serpinb7, Serpinb8, Serpine1, Serpinf2, Sfmbt2, Sfrp2, Sfxn5, Sgcd, Sgms2, Sgtb, Sh2d1b2, Sh2d5, Sh3bgr, Sh3bp4, Sh3gl3, Sh3pxd2b, Sh3rf1, Shd,
Shf, Shisa6, Shroom2, Shroom3, Shroom4, Sirpb3, Sirt4, Ska1, Slc10a5, Slc16a12, Slc16a14, Slc18b1, Slc22a15, Slc23a4, Slc25a21, Slc25a29, Slc25a34, Slc26a10, Slc26a8, Slc30a10, Slc35e4, Slc35f2, Slc35g1, Slc36a2, Slc39a4,
Slc46a1, Slc4a3, Slc6a16, Slc6a20a, Slc6a21, Slc6a4, Slfnl1, Slit2, Slx4ip, Smad6, Smarcd3, Smim22, Smoc1, Smpd3, Smpd5, Smyd4, Snph, Sorcs1, Sost, Sostdc1, Sox11, Sox15, Sox5, Sox7, Spa17,
Spag1, Spag8, Spata1, Spata24, Spata33, Spata6l, Spats2l, Spmip4, Spo11, Spry1, Spry4, Spsb4, Srgap3, Srms, Srpx2, Ssc4d, Sspn, Ssuh2, St3gal3, Stard8, Stbd1, Steap2, Stk36, Stox2, Stum,
Styxl1, Sulf1, Susd5, Suv39h2, Syde2, Syngap1, Synj2, Syt9, Tanc1, Tas1r1, Tas2r140, Tbc1d12, Tbc1d2, Tbc1d32, Tbx10, Tbx19, Tbx2, Tbx3, Tbx6, Tcaf1, Tcaf2, Tcea3, Tceanc, Tcerg1l, Tcf15,
Tdrkh, Tdrp, Tead4, Tert, Tet1, Tfpi2, Tgfa, Tgfbr3l, Tgm6, Tha1, Them4, Thnsl2, Thrb, Thsd1, Thsd7b, Tiam1, Tiam2, Ticrr, Tigd5, Tjp3, Tle1, Tln2, Tmem107, Tmem117, Tmem120b,
Tmem143, Tmem144, Tmem151b, Tmem17, Tmem178a, Tmem198b, Tmem200a, Tmem200b, Tmem200c, Tmem202, Tmem220, Tmem237, Tmem240, Tmem25, Tmem255a, Tmem67, Tmem8b, Tmie, Tmprss3, Tmtc2, Tnfrsf11a, Tnfrsf12a, Tnfrsf8, Tnfsf14, Tnfsf15,
Tnfsf9, Tnnc1, Tonsl, Tpbg, Tppp, Traip, Trem1, Trem3, Trhde, Trim36, Trim45, Trim55, Trim6, Trim62, Trim69, Trim71, Trim9, Triqk, Trmt9b, Trpc2, Trpm1, Trpm3, Trpm4, Trpv3, Tshz3,
Tspear, Tspoap1, Ttc21b, Ttc8, Ttll1, Ttll3, Ttyh1, Tuba8, Tubb4a, Tuft1, Ubap1l, Ube2q2l, Ulk4, Unc13a, Unc13b, Upk1b, Upk3b, Ush1c, Usp13, Usp35, Usp49, Uvssa, Vash1, Vat1l, Vegfc,
Vipr2, Vps37d, Vsig2, Vwa5al1, Vwa5b2, Wdcp, Wdr86, Wdr97, Wfdc15b, Wfdc2, Wfs1, Wnt4, Wnt5a, Wnt5b, Wnt7a, Wscd1, Wtip, Xk, Xkr4, Xkr5, Xrcc2, Xrcc3, Xylb, Ypel1, Zbtb12,
Zbtb16, Zbtb42, Zbtb7c, Zbtb8a, Zc3hav1l, Zdhhc15, Zfhx2, Zfhx3, Zfp112, Zfp174, Zfp2, Zfp239, Zfp316, Zfp354c, Zfp382, Zfp428, Zfp438, Zfp449, Zfp462, Zfp583, Zfp605l1, Zfp618, Zfp667, Zfp696, Zfp773-ps1,
Zfp786, Zfp831, Zfp862, Zfp867, Zfp879, Zfp9, Zfp9-2, Zfp90, Zfp93, Zfpm2, Zfr2, Zfyve28, Zkscan7, Zmynd10, Zmynd15, Znf442, Zscan2, Zscan29, Zswim9

Genes annotated directly: confidence 2, BodyMap | confidence 1, MIT (2281):
2510039O18Rikl, 6430548M08Rikl, A0A096MK99_RAT, Aamp, Aars1, Aasdhppt, Abca1, Abca8a, Abce1, Abcf3, Abcg1, Abcg3l3, Abhd12, Abhd17a, Abhd17b, Abhd2, Abhd4, Abi1, Abi3, Abi3bp, Abraxas2, Acap2, Acer3, Acin1, Aco2,
Acot9, Acp1, Acss1, Actr10, Actr1a, Ada, Adam9, Adamts10, Adamtsl2, Adap2, Adcy7, Adgre1, Adgre4, Adnp, Adprm, Adprs, Adsl, Adss2, Aff4, Afg3l2, Aga, Agap1, Agfg1, Ago2, Agps,
Ahctf1, Ahcyl1, Ahsa1, Aim2, Aimp1, Ak2, Akap10, Akap13, Akap8l, Akap9, Akirin1, Akirin2, Akna, Akt2, Akt3, Aldh16a1, Aldh9a1, Alkbh3, Alyref, Anapc1, Anapc13, Angel2, Angptl2, Ankhd1, Ankmy2,
Ankrd10, Ankrd11, Ankrd13c, Ankrd17, Ankrd44, Ankzf1, Ano6, Anp32e, Antxr1, Antxr2, Anxa11, Anxa7, Ap1m1, Ap1s2, Ap3b1, Ap3d1, Ap3s1, Ap5m1, Apaf1, Apbb1ip, Api5, Apol11a, Appbp2, Appl1, Arap1,
Arb2a, Arel1, Arfgef1, Arfip1, Arfip2, Arglu1, Arhgap12, Arhgap15, Arhgap17, Arhgap18, Arhgap27, Arhgap9, Arhgef12, Arhgef18, Arhgef2, Arhgef3, Arhgef6, Arid1a, Arid2, Arid4a, Arih1, Arl14ep, Arl2bp, Arl5c, Arl6ip1,
Arl6ip5, Arln, Armc1, Arpc1a, Arpp19, Arrb1, Arrdc3, Art3, Asb8, Ascc3, Ash1l, Ash2l, Asxl2, Atad1, Atad2, Atf6, Atf7ip, Atg12, Atg3, Atg4c, Atl3, Atm, Atp10d, Atp13a2, Atp5mk,
Atp5mk-ps2, Atp6ap2, Atp6v0b, Atp6v0e1, Atp6v1e1, Atp6v1h, Atp8a1, Atrnl1, Atxn10, Atxn2l, Atxn7l3, Aup1, Avl9, B3gat3, B3gnt2, B3gnt5, Babam2, Bag1, Bank1, Bap1, Baz1a, Baz1b, Bbx, Bcap29, Bcat2,
Bcl10, Bcl2a1, Bcl2l13, Bdp1, Bin3, Birc2, Birc3, Birc6, Blk, Blnk, Bloc1s1, Bltp1, Bltp2, Bltp3b, Blvrb, Bmi1, Bmp2k, Bms1, Bod1l1, Bola2, Bop1, Borcs8, Bptf, Brd1, Brd7,
Brd8, Bri3bp, Brwd1, Bsdc1, Btaf1, Btbd1, Btla, Btn2a2, Bub3, Bzw1, Bzw2, C10h5orf15, C11h21orf91, C12h12orf43, C15h14orf119, C17h6orf62-ps1, C18h18orf32, C19h1orf198, C1galt1, C1h11orf98, C1h16orf54, C1h19orf12, C1h9orf40, C20h6orf89, C4b,
C8h19orf38, C9orf72, Cab39, Cabp4, Cacul1, Cacybp, Cald1, Capn7, Card6, Carhsp1, Carnmt1, Casc3, Casd1, Casp4, Casp8, Casp8ap2, Cavin1, Cavin2, Cbl, Cblb, Cbx1, Cbx3, Cbx5, Cc2d1b, Ccdc12,
Ccdc47, Ccdc50, Ccdc69, Ccdc80, Ccdc82, Ccdc88a, Ccdc90b, Ccdc91, Ccdc93, Ccl19, Ccl6, Ccng2, Ccnt2, Ccny, Ccr1l1, Ccr3, Ccr5, Ccr6, Ccr7, Cct2, Cct6a, Cct7, Cct8, Ccz1, Cd180,
Cd244, Cd2ap, Cd2bp2, Cd300le, Cd302, Cd3e, Cd4, Cd83, Cd84, Cdc16, Cdc23, Cdc27, Cdc42se2, Cdc50a, Cdc73, Cdh1, Cdk12, Cdk2ap1, Cdk2ap2, Cdk9, Cdkn1b, Cdr2, Cds2, Cdv3, Cdyl,
Cebpg, Cebpz, Cemip2, Cenpc, Cep15, Cep350, Cerk, Cers2, Cert1, Cfap36, Cflar, Cggbp1, Chchd3, Chd1, Chd3, Chd4, Chd8, Chek1, Chic2, Chmp2b, Chmp3, Chmp5, Chp1, Chrac1, Chtf8,
Chtop, Chuk, Ciao2a, Ciapin1, Ciita, Cirbp, Cisd1, Cisd2, Ckap5, Cklf, Clasp1, Clasp2, Clcn7, Clec4a1, Clec4a3, Clec4m, Clic2, Clic4, Clint1, Clk4, Clptm1, Clptm1l, Clpx, Cmah, Cmas,
Cmpk1, Cmtr1, Cndp2, Cnot1, Cnot6l, Cnot7, Cnot8, Cnr2, Cnst, Cntrl, Coa3, Coa5, Cog3, Cog4, Col4a2, Col6a1, Col6a5, Colec12, Colgalt1, Commd10, Commd3, Commd4, Commd6, Commd7, Commd8,
Commd9, Cop1, Copa, Cope, Copg1, Copg2, Cops2, Cops4, Cops5, Cops9, Coq10b, Coq2, Cox16, Cox20, Cox6b1, Cpeb4, Cpne3, Cpox, Cpsf6, Crbn, Creb1, Creb3, Crebbp, Crebrf, Crebzf,
Creld2, Crk, Crlf3, Cse1l, Csf1, Csf2rb, Csnk1g3, Ctcf, Ctdnep1, Ctdsp2, Ctdspl2, Ctla2a, Ctnna1, Ctnnbl1, Ctnnd1, Ctps1, Ctr9, Ctsf, Ctsw, Cul1, Cul3, Cul4a, Cul4b, Cul5, Cux1,
Cwc15, Cwf19l1, Cxcl16, Cxcr5, Cyb5r4, Cybc1, Cycs, Cyfip1, Cystm1, Cyth1, Cyth4, D3ZC54_RAT, D3ZC89_RAT, D3ZE08_RAT, D3ZQ01_RAT, D3ZQR5_RAT, D3ZZ08_RAT, D4A7B1_RAT, D4ADL1_RAT, Dag1, Dap, Dapp1, Daxx, Dazap1, Dbndd2,
Dcaf1, Dcaf12, Dcaf13, Dcaf7, Dcaf8, Dck, Dctn2, Dctn4, Dctn5, Dcun1d5, Ddb1, Ddhd2, Ddx1, Ddx10, Ddx18, Ddx20, Ddx42, Ddx47, Ddx49, Ddx54, Defb24, Defb52, Degs1, Dek, Dennd1b,
Dennd1c, Dennd2d, Dennd4a, Dennd4b, Dennd4c, Dennd5a, Dennd6a, Denr, Dera, Derl1, Dgkd, Dguok, Dhx15, Diaph1, Dido1, Dipk1a, Dld, Dmtf1, Dmxl1, Dnajb11, Dnajb6, Dnajc1, Dnajc10, Dnajc13, Dnajc14,
Dnajc2, Dnajc3, Dnajc7, Dnajc8, Dnajc9, Dnase2, Dnmt3a, Dnttip2, Dock11, Dok3, Dop1a, Dpf2, Dpp7, Dpp8, Dpy30, Dram2, Drap1, Drg1, Dse, Dst, Dtx3l, Dtymk, Dync1li1, Dynlt3, Dyrk2,
E2f2, E2f4, Eapp, Ebag9, Ebf1, Ecpas, Ecrg4, Edem2, Eef1d, Efcab14, Efr3a, Egln2, Ehd1, Ehd3, Ei24, Eif1a, Eif1ax, Eif1b, Eif2a, Eif2ak1, Eif2s2, Eif3a, Eif3c, Eif3el1, Eif3i,
Eif3j, Eif4a3, Eif4g3, Eif6, Elavl1, Elf1, Elf2, Elf4, Elk3, Elk4, Ell2, Ell3, Elmo2, Eloa, Elovl1, Elp1, Elp2, Elp3, Emc10, Emc2, Emc3, Emc7, Eme2, Emg1, Emilin1,
Eml3, Eml4, Emp1, Eng, Entpd4, Ep300, Ep400, Epas1, Epb41l2, Epc1, Epm2aip1, Eprs1, Eps15, Epsti1, Erap1, Erbin, Ercc3, Ercc5, Ercc6l2, Ergic2, Ergic3, Eri1, Erlec1, Ermp1, Erp44,
Esco1, Esd, Esyt2, Etf1, Etfb, Etfrf1, Etnk1, Etv3, Eva1b, Evi2a, Evi2b, Exoc1, Exoc4, Exoc5, Exosc1, Exosc10, Ext1, Ext2, Ezh1, F1LNG6_RAT, F1M1Q7_RAT, F1M2W3_RAT, F1M520_RAT, F1M5L5_RAT, F1M5V3_RAT,
F1MAE7_RAT, Fads1, Fads3, Faf1, Fam107b, Fam120a, Fam133b, Fam13b, Fam168b, Fam193a, Fam20b, Fam76b, Fam89b, Fam91a1, Far1, Farsb, Fat1, Fbh1, Fbxl17, Fbxl20, Fbxl5, Fbxo11, Fbxo28, Fbxo3, Fbxo6,
Fbxo7, Fbxo9, Fbxw2, Fbxw4, Fcf1, Fcgr1a, Fcgr3a, Fcho2, Fchsd2, Fcnb, Fcrl1, Fcrl5, Fem1a, Fem1b, Fgd2, Fgd3, Fgfr1op2, Fgl2, Fh, Fibp, Filip1l, Fip1l1, Fkbp15, Flcn, Fli1,
Flii, Flnb, Fmo2, Fnbp1, Fnbp4, Fndc3a, Fnip1, Foxn2, Foxo1, Foxp1, Frg1, Frmd4b, Frzb, Ftsj3, Fubp1, Fundc1, Fut4, Fut8, Fxr2, Fyb1, Fyco1, Fyttd1, G3bp1, Gabpb2, Gadd45gip1,
Galk2, Galnt1, Galnt10, Galnt11, Galnt2, Ganab, Gapvd1, Gars1, Gart, Gask1b, Gatad1, Gatad2a, Gatad2b, Gatd3a, Gba1, Gbf1, Gbp4, Gbp5, Gbp6, Gbp7, Gcdh, Gcn1, Gda, Gdpd2, Gfpt1,
Gfus, Gga2, Ggnbp2, Ggta1, Ghitm, Gid8, Gimap4, Gimap6, Gimap9, Git2, Gja1, Glb1, Gle1, Glipr1, Glrx, Glrx2, Glrx3, Glrx5, Gltp, Glyr1, Gmfb, Gmip, Gmps, Gna13, Gnai3,
Gng2, Gng5, Gnl3l, Gnpda1, Gnptab, Golga4, Golga5, Golga7, Golim4, Golph3, Gpat4, Gpatch11, Gpatch2, Gpbp1, Gpr174, Gpr18, Gpr183, Gpr34, Gpr65, Gramd1a, Grap, Grap2, Grk5, Grpel2, Grsf1,
Gsap, Gsdmd, Gsn, Gtf2a1, Gtf2e2, Gtf2h1, Gtf2i, Gtf3c3, Gucd1, Gypc, H3c1-2, Hadh, Hapstr1, Hars1, Hat1, Hbs1l, Hcar2, Hdac1, Hdac3, Hebp1, Hectd1, Heg1, Helz2, Hemgn, Heph,
Herc2, Herc6, Herpud1, Hexa, Hexb, Hexd, Hint2, Hip1r, Hipk1, Hist1h2bc, Hltf, Hmbox1, Hmcn1, Hmg20a, Hmgn3, Hnrnpdl, Hnrnph2, Hnrnpr, Hnrnpul1, Hnrnpul2, Hopx, Hpse, Hs6st2, Hsbp1, Hsd17b11,
Hspa14, Hspg2, Hycc2, Ibtk, Icam2, Ice1, Icoslg, Idh3a, Idh3b, Ids, Idua, Ifi35, Ifi44, Ifi44l, Ifi47, Ifih1, Ifit1bl, Ifit3, Ifnar2, Ifngr2, Ift20, Igip, Igtp, Ik, Ikbkb,
Ikbke, Ikzf3, Il10ra, Il10rb, Il16, Il17ra, Il18bp, Il21r, Ilf2, Ilrun, Immt, Imp4, Impact, Inip, Inpp4b, Inpp5f, Inppl1, Ints6, Ints7, Ints8, Ip6k1, Ip6k2, Ipo5, Ipo9, Irag2,
Ireb2, Irf2, Irf2bp2, Irf5, Irf9, Irgm, Isca1, Iscu, Ist1, Isy1, Itfg1, Itgad, Itgal, Itgav, Itpa, Itpr2, Itprid2, Itsn2, Ivns1abp, Iws1, Jade2, Jaml, Jmjd1c, Jpt1, Kansl1l,
Kat6a, Kat7, Kazald1, Kbtbd2, Kcmf1, Kdelr1, Kdelr2, Kdm1a, Kdm1b, Kdm2a, Kdm3b, Kdm4a, Kdm4c, Kdm5a, Khdc4, Khnyn, Kiaa0232, Kidins220, Kif13b, Kif1c, Kif5b, Klf3, Klhdc2, Klhl11, Klhl24,
Klhl28, Klhl5, Klhl6, Klhl9, Klra1, Kmt2a, Kmt5b, Kpna4, Kpna6, Krcc1, Krit1, Krr1, Ktn1, L3mbtl2, L3mbtl3, Lacc1, Lamtor1, Lamtor3, Lamtor5, Lap3, Larp1, Larp4b, Lars1, Lasp1, Lat2,
Lax1, Ldlrap1, Leprot, Leprotl1, Lfng, Lgals8, Lifr, Lilra5, Limd1, Lime1, Lin7c, Lman2, Lmbrd1, LOC100911110, LOC102547287, LOC102555453-2, LOC102556096, LOC680227, LOC681325, LOC684762-2, LOC684762-4, Lonp1, Lonp2, Lpar6, Lpcat3,
Lpgat1, Lpin2, Lpxn, Lrba, Lrch1, Lrch3, Lrif1, Lrp1, Lrp6, Lrpprc, Lrrc40, Lrrc58, Lrrfip1, Lrrfip2, Lrrk1, Lrrk2, Lsm12, Lsm14a, Lsm3, Lsm4, Lsm7, Ltap1, Ltbr, Ltn1, Ltv1,
Luc7l1, Luc7l2, Luc7l3, Ly9, Lyl1, Lypla2, M0R6W5_RAT, M0RAV0_RAT, M0RBP7_RAT, M0RD98_RAT, M0RDP8_RAT, Macir, Maf1, Mafb, Magoh, Mak16, Malt1, Man1a2, Man1b1, Map2k4, Map3k2, Map4, Map4k2, Map4k4, Map4k5,
Mapk1ip1l, Mapk8, Mapkap1, Mapkapk5, Marchf1, Marchf5, Marchf6, Marchf7, Mars1, Mat2b, Mau2, Mbd1, Mbd2, Mbnl2, Mbtd1, Mbtps1, Mcfd2, Mcm2, Mcm3, Mcm3ap, Mcmbp, Mcts1, Mdm4, Mdn1, Me2,
Med13, Med14, Med23, Med8, Mef2a, Mef2c, Mef2d, Memo1, Mertk, Mesd, Metap1, Metap2, Mettl3, Mettl5, Mettl9, Mex3c, Mfn1, Mfsd1, Mga, Mia2, Mib1, Mical1, Micu2, Mier1, Mif4gd,
Mink1, Mis12, Mki67, Mlec, Mlf2, Mlx, Mmd, Mnda, Mob1b, Mob2, Mob3a, Mob4, Mon2, Morc3, Mospd2, Mpc2, Mphosph10, Mpnd, Mpv17, Mrc1, Mrpl18, Mrpl20, Mrpl27, Mrpl28, Mrpl32,
Mrpl33, Mrpl34, Mrpl41, Mrpl52, Mrpl54, Mrpl9, Mrps16, Mrps18b, Mrps18c, Mrps21, Mrps23, Mrps25, Mrps26, Mrps33, Mrps7, Ms4a4c, Ms4a6a, Ms4a6c, Msi2, Msl1, Msl2, Msl3, Mta2, Mta3, Mtch1,
Mterf1, Mtf2, Mtfr1l, Mthfd2, Mtmr1, Mtmr12, Mtmr2, Mtmr3, Mtmr4, Mtrex, Mtx2, Mxra8, Myd88, Myef2, Mylip, Mylk, Mynn, Myo18a, Myo1c, Myo1f, Myo9a, Myo9b, Mysm1, N4bp2l2, Naa25,
Naa50, Naaa, Nabp1, Nadk, Naga, Naip6, Nampt, Nans, Napsa, Nars1, Nasp, Nbn, Nbr1, Ncbp1, Ncbp3, Ncf1, Ncf4, Nck1, Nckap1l, Ncln, Ncoa2, Ncoa3, Ncstn, Ndel1, Ndfip1,
Ndfip2, Ndrg1, Ndufa11, Ndufa2, Ndufa7, Ndufb4, Ndufb7, Ndufs2, Ndufs3, Ndufs5, Ndufv1, Ndufv3, Necap2, Nedd9, Nelfcd, Nfat5, Nfe2l1, Nfkb2, Nfkbie, Nfrkb, Nfx1, Ngdn, Ngly1, Ngrn, Nherf1,
Nhlrc3, Niban1, Nid1, Nifk, Nip7, Nipa2, Nipsnap2, Nisch, Nit1, Nit2, Nkg7, Nlk, Nlrc3, Nlrc5, Nlrp1a, Nlrp3, Nmd3, Nmi, Noc3l, Nod1, Nol7, Nom1, Nomo1, Nop10, Nop16,
Nop56, Notch2, Npm3, Nr2c2, Nr3c1, Nrip1, Nrros, Nsa2, Nsd1, Nsd3, Nsmaf, Nsmce4a, Nsun2, Nt5c, Nt5c2, Nt5c3a, Nub1, Nubp1, Nubp2, Nucks1, Nudt21, Nudt5, Nudt8, Nufip2, Numa1,
Nup205, Nutf2, Oasl2, Ociad1, Oga, Ogdh, Ogfr, Orc2, Orc3, Orc4, Os9, Osbp, Osbpl8, Osbpl9, Oser1, Ostc, Otub1, Otud4, Otud5, Otulin, Otulinl, Oxct1, Oxsr1, P2ry10, P2ry13,
Pabpc4, Pacc1, Paics, Paip2, Pan3, Pank3, Pank4, Paox, Paqr7, Parg, Parl, Parp10, Parp12, Parp14, Parp8, Parp9, Pax5, Paxbp1, Pbrm1, Pbx2, Pbxip1, Pcf11, Pclaf, Pcnp, Pcyox1,
Pdcd11, Pdcd6, Pdcd6ip, Pdlim2, Pds5a, Pdzd8, Pef1, Peli1, Pes1, Pfdn1, Pgghg, Pgm2, Pgm5, Phc2, Phf14, Phf20l1, Phf20l1-2, Phf21a, Phf5a, Phip, Phkg2, Phtf1, Phyh, Pias1, Pigk,
Pigq, Pik3ap1, Pik3c3, Pik3cg, Pikfyve, Pilrb1l3, Pink1, Pip4k2a, Pitpnm1, Piwil4, Pkn2, Pkp4, Pla2g15, Pla2g2d, Plbd1, Plbd2, Plcl2, Pld3, Pld4, Plekha2, Plekha3, Plekhb1, Plekhb2, Plekhf2, Plekhj1,
Plekhm3, Plekho2, Plin3, Plpbp, Plscr1, Pltp, Plxdc2, Plxnb2, Pml, Pmm1, Pmm2, Pnisr, Pnpla8, Pnpt1, Pold4, Poldip2, Poldip3, Polr1a, Polr1c, Polr2a, Polr2b, Polr2c, Polr2d, Polr2j, Polr2k,
Polr3h, Pon2, Pop4, Ppa1, Ppan, Ppat, Ppig, Ppil1, Ppil2, Ppil4, Ppm1g, Ppm1k, Ppp1r11, Ppp1r15b, Ppp2r1b, Ppp2r2d, Ppp2r3c, Ppp2r5c, Ppp3cc, Ppp4c, Ppp4r1, Ppp4r2, Ppp4r3a, Ppp4r3b, Ppp6r1,
Ppp6r2, Ppp6r3, Pqbp1, Prcp, Prdx4, Prdx5, Prelid3b, Prex1, Prkar2a, Prkcsh, Prkd2, Prkdc, Prpf19, Prpf3, Prpf38a, Prpf38b, Prpf39, Prpf4, Prpf40a, Prpf4b, Prpf8, Prr14l, Prrc2a, Prrc2b, Psd4,
Psen1, Psmb7, Psmc6, Psmd12, Psmd3, Psmd5, Psmd6, Psmd7, Psmd8, Psme3ip1, Psmf1, Psmg4, Pspc1, Ptar1, Ptbp2, Ptges3, Ptpa, Ptpn12, Ptpn22, Puf60, Pum1, Pum2, Pxdc1, Pxk, Pycard,
Qrich1, Rab18, Rab1a, Rab1b, Rab21, Rab29, Rab2a, Rab30, Rab32, Rab35, Rab3gap1, Rab3gap2, Rab3il1, Rab43, Rab5if, Rabgap1, Rabl6, Rad21, Rad23b, Rai14, Ralgapa2, Ralgapb, Ralgps2, Ramac, Ramp1,
Ranbp1, Ranbp10, Ranbp2, Ranbp9, Rangap1, Rangrf, Rap1a, Rap1gds1, Rap2c, Rapgef1, Rapgef2, Rapgef6, Rars1, Rasa1, Rasa3, Rasal3, Rasgrp2, Rb1cc1, Rbbp4, Rbbp6, Rbis, Rbm15, Rbm17, Rbm22, Rbm25l1,
Rbm26, Rbm27, Rbm4, Rbm42, Rbm45, Rbm5, Rbm6, Rbm7, Rbms1, Rc3h2, Rcan1, Rcbtb2, Rcc2, rCG_63270, Rcn1, Rcor1, Rcor1-2, Rdh16, Rdx, Recql, Reep3, Rela, Relch, Rer1, Rere,
Resf1, Rest, Retnlg, Retreg3, Retsat, Rexo2, Rexo4, Rftn1, RGD1559575, Rgs10, Rgs2, Rgs5, Rhoh, Ric1, Riok1, Riok3, Ripk1, Ripor2, Rit1, Rlf, Rmi1, Rmnd1, Rmnd5a, Rn50_14_0846.1, Rn50_1_1359.1,
Rnaseh2b, Rnf115, Rnf123, Rnf13, Rnf139, Rnf14, Rnf141, Rnf144b, Rnf145, Rnf146, Rnf149, Rnf167, Rnf181, Rnf187, Rnf19a, Rnf2, Rnf213, Rnf220, Rnf40, Rnf41, Rnf6, Rnft1, Rpa1, Rpe, Rpf1,
Rpia, Rpl17-ps16, Rpl22l1, Rpl31l4, Rpl7l1, Rpl8-ps7, Rpp14, Rprd1a, Rps24l7, Rps6ka1, Rps6ka3, Rragc, Rras2, Rrbp1, Rrm1, Rrn3, Rrp1, Rrp36, Rsbn1, Rsbn1l, Rsf1, Rsrc2, Rsu1, RT1-CE10, RT1-CE7,
RT1-M2, RT1-T24-3, RT1-T24-4, Rtel1, Rtf2, Rtn3, Rtn4, Rtp4, Rubcnl, Rufy1, Rufy3, Ruvbl2, Rxra, S100a13, S100pbp, S1pr3, Sacm1l, Sae1, Samhd1, Samm50, Samsn1, Samtor, Sap30l, Sar1b, Saraf,
Sarnp, Sars1, Sash1, Satb1, Sav1, Sbds, Sbf1, Sbf2, Sbno1, Scaf11, Scd2, Scpep1, Scyl1, Sdf2, Sdf2l1, Sdf4, Sdhb, Sdhc, Sdhd, Sec11c, Sec13, Sec16a, Sec22b, Sec23b, Sec24c,
Sec61a1, Sec63, Secisbp2, Secisbp2l, Sectm1a, Sel1l, Selenok, Selenos, Selenot, Sema3d, Sema4b, Sema4d, Sema7a, Senp6, Septin11, Septin2, Septin6, Septin7, Septin9, Serinc1, Serpinb1a, Serpinb6a, Sesn1, Sesn3, Setd2,
Setd5, Setd7, Setdb1, Setdb2, Setx, Sf3a3, Sf3b2, Sf3b3, Sf3b5, Sf3b6, Sfr1, Sft2d1, Sgk3, Sgpl1, Sgpp1, Sgta, Sh3bp2, Sh3glb1, Sh3pxd2a, Sharpin, Shc1, Shmt1, Shmt2, Shoc2, Sidt2,
Siglec1, Siglecf, Siglecg, Sike1, Sin3a, Siral1, Sit1, Skap1, Skap2, Skic3, Skil, Slamf6, Slamf7, Slc11a1, Slc12a6, Slc15a3, Slc1a5, Slc20a1, Slc23a2, Slc25a36, Slc25a37, Slc25a46, Slc30a1, Slc30a5, Slc30a7,
Slc30a9, Slc35b3, Slc35b4, Slc35e3, Slc38a1, Slc38a10, Slc38a2, Slc39a7, Slc43a2, Slc71a2, Slc7a7, Slc8b1, Slc9a7, Slc9a9, Slco2b1, Slf2, Slfn9, Slmap, Slu7, Smad5, Smarca2, Smarca4, Smarca5, Smarcad1, Smarcc1,
Smarcc2, Smc2, Smc6, Smchd1, Smcr8, Smdt1, Smg5, Smg7, Smim10l1, Smim15, Smim7, Smpd1, Smpdl3a, Smu1, Smurf2, Smyd2, Snapc3, Snapin, Snrk, Snrnp200, Snrnp25, Snrnp40, Snrnp48, Snrpb2, Snrpd1,
Snrpg, Snu13, Snx1, Snx10, Snx13, Snx14, Snx17, Snx18, Snx2, Snx20, Snx29, Snx30, Snx6, Snx8, Snx9, Soat1, Socs4, Socs5, Sp1, Sp100, Sp110, Sp140, Spag9, Spcs1, Spcs2,
Spcs3, Specc1l, Spg11, Spg21, Spi1, Spic, Spn, Spopl, Sppl2a, Spred1, Spsb3, Spta1, Sptb, Sptbn1, Sptlc2, Sptssa, Sra1, Srbd1, Srebf2, Srek1, Srek1ip1, Srgap2, Srp19, Srp54a, Srpk1,
Srpra, Srrm1, Srrt, Srsf1, Srsf10, Srsf3, Ss18l2, Ssh2, Ssr1, Ssr2, Ssu72, St3gal1, St3gal4, St3gal6, St8sia4, Stab2, Stag1, Stag2, Stap1, Stard4, Stard5, Stard7, Stat3, Stat5b, Stat6,
Stau1, Steep1, Stim1, Sting1, Stk11, Stk26, Stk4, Stom, Stoml2, Strap, Strbp, Stt3b, Stx6, Stxbp2, Stxbp3, Styx, Sucla2, Suclg2, Suco, Suds3, Sugt1, Sumo3, Sumo4, Sun2, Supt16h,
Supt4h1, Supt6h, Susd2, Susd6, Svep1, Syap1, Syncrip, Sypl1, Syvn1, Szrd1, Tab2, Tacc1, Tacc3, Taf1d, Taf7, Tagap, Tank, Taok1, Taok2, Taok3, Tap1, Tapbpl, Tapt1, Tasor, Tasor2,
Tbc1d1, Tbc1d10b, Tbc1d10c, Tbc1d15, Tbc1d20, Tbc1d22a, Tbc1d22al, Tbc1d5, Tbc1d9b, Tbcd, Tbl1x, Tbl1xr1, Tbpl1, Tbxas1, Tcea1, Tceal8, Tceal9, Tcerg1, Tcf20, Tcf25, Tcf7, Tcirg1, Tcof1, Tcp1, Tdg,
Tdp2, Tec, Tek, Tent2, Terf2ip, Tfam, Tfdp1, Tfdp2, Tgfbi, Tgm2, Thbs1, Thoc1, Thoc2, Thoc5, Thoc7, Thrap3, Thumpd1, Thumpd3, Tia1, Tial1, Tie1, Tifa, Timm13, Timm23, Timm44,
Tinf2, Tk1, Tlr2, Tlr8, Tm2d2, Tm7sf3, Tm9sf1, Tm9sf2, Tm9sf3, Tm9sf4, Tma7, Tmbim4, Tmco1, Tmed3, Tmed5, Tmed7, Tmed9, Tmem106b, Tmem127, Tmem128, Tmem131, Tmem131l, Tmem134, Tmem154, Tmem156,
Tmem165, Tmem167a, Tmem170b, Tmem179b, Tmem204, Tmem208, Tmem223, Tmem229b, Tmem230, Tmem243, Tmem245, Tmem248, Tmem256, Tmem26, Tmem41b, Tmod3, Tmx2, Tmx3, Tnfaip3, Tnfaip8, Tnfaip8l2, Tnfrsf13b, Tnfrsf13c, Tnfrsf1a, Tnfrsf26,
Tnip1, Tnpo1, Tnpo2, Tnpo3, Tnrc6a, Tomm22, Tomm34, Tomm70, Topbp1, Tor1aip2-2, Tox4, Tp53inp1, Tpp1, Tpr, Tra2a, Traf1, Traf2, Traf3ip3, Traf5, Traf7, Trafd1, Trak2, Tram1, Trappc11, Trappc13,
Trappc8, Treml2, Treml4, Trex1, Trim21, Trim28, Trim30c, Trim33, Trim34, Trim35, Trim59, Trip11, Trip12, Trir, Trit1, Trmt10c, Trmt6, Trpc4ap, Trpm2, Trub2, Tsg101, Tsn, Tsnax, Tspan14, Tspan15,
Tspan31, Tspan32, Tspan33, Tspan7, Tsr1, Ttc1, Ttc14, Ttc17, Ttc33, Ttc5, Ttc7a, Ttc9c, Ttpal, Tubgcp5, Tut7, Twf2, Txlna, Txndc11, Txndc12, Txndc16, Txndc17, Txndc9, Tyk2, U2surp, Uap1l1,
Uba2, Uba3, Uba6, Ubac1, Ubap2l, Ubd, Ube2d2, Ube2e1, Ube2f, Ube2h, Ube2j1, Ube2k, Ube2l3, Ube2m, Ube2o, Ube2q1, Ube2v1, Ube2z, Ube3a, Ube3c, Ube4a, Ubl3, Ublcp1, Ubn1, Ubp1,
Ubqln4, Ubr2, Ubr3, Ubr4, Ufc1, Ufd1, Uggt1, Ugp2, Uhmk1, Uhrf2, Uimc1, Umps, Upf1, Upf2, Uqcc3, Uqcrc1, Uri1, Usf3, Usp1, Usp12, Usp14, Usp15, Usp16, Usp18, Usp22,
Usp24, Usp25, Usp3, Usp32, Usp33, Usp38, Usp47, Usp48, Usp5, Usp7, Usp8, Usp9x, Utp11, Utp18, Utp6, Utrn, Uvrag, Uxs1, Uxt, Vamp7, Vapa, Vav3, Vcl, Vcpip1, Vdac3,
Vgll4, Virma, Vma22, Vopp1, Vps13a, Vps13c, Vps13d, Vps16, Vps26c, Vps28, Vps35, Vps35l, Vps36, Vps37a, Vps37b, Vps41, Vps4b, Vps50, Vps52, Vps54, Vps72, Vps8, Vrk1, Vrk3, Vta1,
Vti1a, Wac, Was, Wasf2, Washc2c, Washc4, Washc5, Wbp1l, Wbp2, Wdfy2, Wdfy4, Wdr12, Wdr26, Wdr33, Wdr36, Wdr43, Wdr45b, Wdr75, Wdr82, Wdr83os, Wdr91, Wipf1, Wnk1, Wrn, Wsb1,
Wtap, Wwp1, Wwp2, Xaf1, Xbp1, Xiap, Xpo1, Xpo5, Xpo6, Xpo7, Xpot, Xpr1, Xrn1, Yeats4, Yipf4, Yipf5, Yipf6, Ypel5, Ythdf1, Ythdf2, Yy1, Zbtb11, Zbtb18, Zbtb35, Zbtb44,
Zc3h12d, Zc3h14, Zc3h15, Zc3h7a, Zc3hav1, Zcchc17, Zcchc7, Zdhhc17, Zdhhc20, Zdhhc7, Zeb2, Zfand5, Zfp110, Zfp120, Zfp146, Zfp18, Zfp207, Zfp217, Zfp24, Zfp26, Zfp263, Zfp266, Zfp292, Zfp317, Zfp407,
Zfp410, Zfp445, Zfp472, Zfp638, Zfp644, Zfp68, Zfp715, Zfp729, Zfp800, Zfp868, Zfp869, Zfp91, Zfr, Zfx, Zfyve16, Zgpat, Zmat2, Zmpste24, Zmym2, Zmym5, Zmynd11, Zmynd8, Znf740, Znfx1, Znrf2,
Zpr1, Zranb1, Zwint, Zyg11b, Zzef1, Zzz3

Genes annotated directly: confidence 2, BodyMap; MIT (188):
Actg1, Actn4, Adgre5, Ankrd13a, Anp32b, Arhgap45, Arhgdia, Arhgef1, Arpc2, Atf4, Atox1, Atp5mc3, Atp5mf, Atp6v0d1, Atp6v1g1, Banf1, Bcas2, Bin2, Bpgm, Brk1, Btf3, Calm3, Capzb, Ccni, Ccnl2,
Cd68, Cd7, Chd9, Cib1, Clic1, Clic5, Cnpy3, Col4a1, Cotl1, Cox17, Cox7a2, Crip1, Cxcl12, D4ADK9_RAT, Dazap2, Dpt, Efhd2, Eif1, Eif3f, Eif3g, Eif3k, Eif3l, Emp3, Epn1, Erh,
F1LWK7_RAT, Fcer1g, Fcmr, Fcrla, Fech, Fermt3, Fmnl1, Fus, Fxyd5, G3V8Z5_RAT, Gimap7, Glo1, Gnas-2, Gngt2, Gpi, Gstt3, Hcls1, Hint1, Hm13, Hnrnpa0, Hnrnpl, Hnrnpm, Hp1bp3, Htra1, Hvcn1,
Hypk, Ifitm1, Ifitm2, Igkv2-112l2, Igkv8-30l1, Ikzf1, Il2rg, Ilk, Itgb2, Itm2c, Jund, Kmt2e, Lamtor2, Ldb1, Leng8, Lmo2, Lrg1, Ly6e, M0R9U2_RAT, M0RA79_RAT, M0RE02_RAT, Manf, Marchf2, Mea1, Micos10,
Mknk2, Mkrn1, Mrpl17, mt-Nd4l, Mzb1, Ndufa13, Nono, Nop53, Ost4, Pa2g4, Pabpn1, Pcbp2, Pdcd4, Pde6h, Plvap, Polr2e, Pou2af1, Ppp1r14b, Ppp1r18, Psenen, Ptcd3, Ptp4a3, Rab5c, Raly, Rarres2,
Rbm38, rCG_21066, Rcsd1, Rnaset2, Rnf10, Rnps1, Rpl28, Rsrp1, RT1-A, RT1-CE16, RT1-CE4, RT1-CE5, RT1-DOa, RT1-DOb, Rtraf, S100a11, S100a6, Sash3, Sec61g, Selplg, Sf1, Sh3bgrl3, Shisa5, Sipa1, Slc25a39,
Slc44a2, Smap2, Smarce1, Smim14, Snrpd2, Snrpe, Spib, Srsf6, Srsf7, Swap70, Swi5, Tapbp, Tbca, Timp3, Tmcc2, Tmem14c, Tmem176a, Tmem50a, Tnfrsf14, Tomm7, Trim5, Trmt112, Txndc5, U2af1, U2af2,
Uba1, Ubald2, Ube2r2, Ube2s, Ubl5, Unc93b1, Uqcr11, Vamp8, Vasp, Vdac2, Ybx1, Ypel3, Zyx

Genes annotated directly: confidence 1, BodyMap; MIT (4172):
2010315B03Rikl, 2610008E11Rikl, 4933427D14Rikl, 9530082P21Rikl, A0A096MJJ0_RAT, A0A0G2JZV7_RAT, A0A0G2K5H6_RAT, A3galt2, A630001G21Rikl, Aaas, Aacs, Aar2, Aars2, Aarsd1, Aasdh, Aatf, Abca2, Abca3, Abca7, Abcb10, Abcb7, Abcb8, Abcc3, Abcc5, Abcd4,
Abcf1, Abcf2, Abcg3l1, Abhd11, Abhd13, Abhd14a, Abhd17c, Abhd18, Abhd5, Abhd6, Abhd8, Abraxas1, Abt1, Abtb1, Acaa1a, Acaca, Acad10, Acad11, Acad8, Acad9, Acap3, Acbd3, Acbd4, Acbd5, Acbd6,
Accs, Ace, Ackr2, Ackr4, Acot13, Acox3, Acp6, Acrbp, Acsf2, Acsf3, Acss2, Actl6a, Actmap, Actr1b, Actr5, Actr6, Actr8, Acvr1, Acvr1b, Acy3, Acyp1, Adam15, Adam19, Adam8, Adamts14,
Adamtsl4, Adamtsl5, Adarb1, Adck1, Adck2, Adck5, Adcy3, Adcy5, Add2, Adgra2, Adgrf5, Adgrg1, Adgrg5, Adgrg6, Adgrl4, Adi1, Adm, Adora1, Adora2a, Adpgk, Adss1, Aebp2, Aen, Afap1l1, Afap1l2,
Aff1, Aff3, Afg2a, Afg3l1, Afmid, Agap2, Agap3, Agfg2, Agk, Agl, Ago4, Agpat1, Agpat3, Agpat4, Agpat5, Agtpbp1, Agtrap, Ahcyl2, Ahdc1, Aif1l, Aig1, Aip, Akap17a, Akap17b, Akap7,
Akr1b15, Akr1c19, Akr1e2, Akt1s1, Aldh3b1, Aldh6a1, Alg1, Alg11, Alg12, Alg13, Alg14, Alg2, Alg3, Alg6, Alg8, Alg9, Alkbh1, Alkbh2, Alkbh4, Alkbh5, Alkbh7, Alms1, Alox12, Als2, Als2cl

Term: spleen
A highly vascular ductless organ that is located in the left abdominal region near the stomach or intestine of most vertebrates and is concerned with final destruction of red blood cells, filtration and storage of blood, and production of lymphocytes.
Identifier: BTO:0001281
Parent terms: is a lymphoid tissue; is a viscus; part of immune system
